Organism: Homo sapiens
Source: DGIdb

Targets (4):
- TYK2 (tyrosine kinase 2): inhibitor; GuideToPharmacology
- JAK3 (Janus kinase 3): inhibitor; GuideToPharmacology
- JAK1 (Janus kinase 1): inhibitor; GuideToPharmacology
- JAK2 (Janus kinase 2): inhibitor; GuideToPharmacology

Compound: JAK INHIBITOR 20A
